microRNA set: DPY19L1
Species: Homo sapiens
Database: miEAA, NPInter mature

microRNAs (77):
- hsa-miR-518e-3p
- hsa-miR-30b-3p
- hsa-miR-378a-3p
- hsa-miR-519c-3p
- hsa-miR-216a-3p
- hsa-miR-513c-5p
- hsa-miR-26a-2-3p
- hsa-miR-30a-3p
- hsa-miR-1299
- hsa-miR-149-3p
- hsa-miR-302b-3p
- hsa-miR-1278
- hsa-miR-373-3p
- hsa-miR-579-3p
- hsa-miR-330-3p
- hsa-miR-4263
- hsa-miR-200a-3p
- hsa-miR-892b
- hsa-miR-326
- hsa-miR-501-3p
- hsa-miR-4272
- hsa-miR-582-3p
- hsa-miR-523-3p
- hsa-miR-519a-3p
- hsa-miR-624-3p
- hsa-miR-548a-5p
- hsa-miR-30e-3p
- hsa-miR-1283
- hsa-miR-616-3p
- hsa-miR-2052
- hsa-miR-30d-3p
- hsa-miR-155-3p
- hsa-miR-1200
- hsa-miR-3115
- hsa-miR-3163
- hsa-miR-1284
- hsa-miR-202-3p
- hsa-miR-548n
- hsa-miR-181b-5p
- hsa-miR-485-3p
- hsa-miR-448
- hsa-miR-3148
- hsa-miR-30c-1-3p
- hsa-miR-374a-3p
- hsa-miR-1305
- hsa-miR-26b-3p
- hsa-miR-337-3p
- hsa-miR-29b-1-5p
- hsa-miR-362-3p
- hsa-miR-607
- hsa-miR-377-3p
- hsa-miR-1243
- hsa-miR-519b-3p
- hsa-miR-381-3p
- hsa-miR-193a-3p
- hsa-miR-187-3p
- hsa-miR-153-3p
- hsa-miR-548w
- hsa-miR-1237-3p
- hsa-miR-892a
- hsa-miR-181c-3p
- hsa-miR-1297
- hsa-miR-335-3p
- hsa-miR-1178-3p
- hsa-miR-889-3p
- hsa-miR-500b-5p
- hsa-miR-181a-3p
- hsa-miR-181d-5p
- hsa-miR-300
- hsa-miR-522-3p
- hsa-miR-548d-3p
- hsa-miR-193b-3p
- hsa-miR-637
- hsa-miR-3176
- hsa-miR-4262
- hsa-miR-141-3p
- hsa-miR-875-3p
